Monosomy 7 Myelodysplasia and Leukemia Syndrome 1
Homo sapiens, Rat Genome Database disease ontology annotations

Identifier: DOID:9007085
Synonyms: chromosome 7q deletion; M7MLS1; MLSM7; monosomy 7 of bone marrow; myelodysplasia and leukemia syndrome with monosomy 7
Parent terms: is a Monosomy 7 Myelodysplasia and Leukemia Syndrome
Evidence codes: IAGP association of genotype and phenotype

Genes annotated directly (1):
- SAMD9L (sterile alpha motif domain containing 9 like): IAGP from ClinVar; IAGP from OMIM; IAGP from ClinVar PMID:25741868; 2 more
